Set: DTX3
Species: Homo sapiens
Database: Harmonizome dataset Pathway Commons Protein-Protein Interactions
Description: deltex 3, E3 ubiquitin ligase. DTX3 functions as an E3 ubiquitin ligase (Takeyama et al., 2003 [PubMed 12670957]).[supplied by OMIM, Nov 2009] (NCBI Entrez Gene Database, 196403)
Link: http://www.ncbi.nlm.nih.gov/gene/196403
Set type: interacting protein
Association: protein-protein associations from low-throughput or high-throughput protein-protein interaction data
Measurement: association by data aggregation

Genes (26):
- DTX1 (deltex E3 ubiquitin ligase 1)
- DTX2 (deltex E3 ubiquitin ligase 2)
- LYN (LYN proto-oncogene, Src family tyrosine kinase)
- RNF141 (ring finger protein 141)
- RNF38 (ring finger protein 38)
- TRAF4 (TNF receptor associated factor 4)
- UBE2D1 (ubiquitin conjugating enzyme E2 D1)
- UBE2D2 (ubiquitin conjugating enzyme E2 D2)
- UBE2D3 (ubiquitin conjugating enzyme E2 D3)
- UBE2D4 (ubiquitin conjugating enzyme E2 D4)
- UBE2DNL (ubiquitin conjugating enzyme E2 D N-terminal like (pseudogene))
- UBE2E1 (ubiquitin conjugating enzyme E2 E1)
- UBE2E2 (ubiquitin conjugating enzyme E2 E2)
- UBE2E3 (ubiquitin conjugating enzyme E2 E3)
- UBE2H (ubiquitin conjugating enzyme E2 H)
- UBE2K (ubiquitin conjugating enzyme E2 K)
- UBE2L3 (ubiquitin conjugating enzyme E2 L3)
- UBE2L6 (ubiquitin conjugating enzyme E2 L6)
- UBE2V1 (ubiquitin conjugating enzyme E2 V1)
- UBE2W (ubiquitin conjugating enzyme E2 W)
- UEVLD (UEV and lactate/malate dehyrogenase domains)
- USP1 (ubiquitin specific peptidase 1)
- USP2 (ubiquitin specific peptidase 2)
- USP21 (ubiquitin specific peptidase 21)
- XIAP (X-linked inhibitor of apoptosis)
- ZDHHC17 (zDHHC palmitoyltransferase 17)
